Organism: Homo sapiens
Source: KEA3, The Kinase Library library
Content: substrates predicted from peptide-array kinase motifs

Predicted substrates (730):
SMARCA2, APC, ZNF207, MDC1, TJP2, SLC41A2, INF2, SF3A3, PCYT1B, SLC35A5, DYSF, TAOK3, FAM161A, RCN1, ZDBF2, JUN, CCDC85C, CABIN1, NRBP2, ZNF121, THADA, STARD13, SENP1, DOP1B, PHLDB2,
TRIP4, FRMD4B, RUNDC1, ATP10A, LEMD3, STX4, NPHP1, DIXDC1, CCDC138, IKBKB, CHAF1A, PCYT1A, CDK5RAP2, DCAF8, EIF4B, WDR44, TTC1, RALGAPA1, DMTN, SAP130, BMS1, TVP23B, CEP350, POLDIP3, LIMA1,
OCRL, SUGT1, PPP4R1, PRH1, SRRT, STK3, SETD1B, SYAP1, PKD2, PRKAR2A, MCM3, PEA15, RSF1, TACC1, MTFR2, PEX14, VCP, PWP1, USP14, TERF2, NUCLEOLIN, SCRIB, ABCA2, TAMALIN, KIF20B,
ZHX1, NOM1, DPF2, EAPP, ANKLE2, THOC2, U2SURP, FLNA, THOC5, CEP43, SBF2, EIF2D, GEMIN5, OSBPL1A, SPIRE1, PAGR1, BCL6, NUP98, CETN1, XRCC4, RAI14, SPTBN2, FTO, DNAJB2, SAFB2,
CACHD1, EP400, RYBP, CAMSAP2, MATR3, SARNP, CEP164, SCAF11, SNCB, ERO1A, TSC22D2, ETS1, EIF4G2, OPA1, HS1BP3, ENTR1, ELL2, BZW1, MLF1, LARP1B, ETS2, PRDM2, DDX46, RABGAP1L, TCOF1,
TRPC3, PELO, PSMA3, DHPS, KTN1, CHD4, SAFB, STIL, WDR43, CIAPIN1, CETN3, ERBIN, PLEKHF2, CAMTA2, APP, TYSND1, NOLC1, ATF7-NPFF, FNBP4, GTF2A1, STRIP1, CHGB, XRCC6, TOPBP1, FIP1L1,
KDM2B, SUDS3, SNRK, FBRSL1, ASPM, CTDP1, POP5, ZNF740, NEK1, CLSPN, LRFN1, PRB1, RAD21, PRDM4, NEBL, DNAJC1, GABARAPL2, VIRMA, PTGES3, FAM234B, ESF1, SORT1, NUPR1, MYO18A, RNF139,
RPRD2, DHX8, CGN, CLIC4, PAXBP1, EEIG2, RIOK3, SHROOM2, ATOSB, STOML2, CA8, RANBP3, PLEKHF1, PNPLA7, ZEB1, MTRES1, WAPL, ZC3H15, MLPH, FERMT2, DNAJC21, FNDC1, S100A14, WWC2, UNC93B1,
LTV1, SRPRA, DMWD, SKA1, ATAD2B, PRKDC, UTP18, HUWE1, IGF2R, FERMT1, KLHDC4, ITGB4, TSC1, CASP8, INTS1, CBX1, RGPD1, SPARCL1, CPS1, VLDLR, BLM, NASP, DOCK11, OPHN1, EIF5B,
POMC, MACF1, NFKBIA, HSP90AA1, CTPS2, KIDINS220, DEK, MLXIP, GSTM1, HDAC2, SLF2, LMO7, INO80, IFNAR2, OPTN, MPHOSPH8, XPC, ZNF106, TBC1D1, SMC1A, RCN2, SNX29, STK4, CSE1L, EIF4G3,
DNAJA2, ARHGAP30, ERCC6L, PHACTR4, JRK, SYNE2, CETN2, NHS, CLASP2, ZC3H7B, MFF, GIGYF2, NBEAL2, TAX1BP1, CDH1, DDX27, FTSJ1, DAPP1, ERCC6, SEPTIN5, SEC63, PATJ, SPTBN1, TUBA3E, MRTFA,
MRTO4, TAF15, ACACA, WDR55, ALYREF, CPSF3, PHTF1, ISY1, CENPF, SAP30L, ADH5, EIF1AD, ANKRD50, EXPH5, PGRMC2, ZHX3, RFC1, MSANTD4, COMMD10, MARCHF7, CLGN, GCG, TEX264, BOD1L1, CTNNA1,
RPP38, PML, VPS8, ODF2, ALX1, ARID4B, NPM1, SLC38A2, KDM5A, ZFC3H1, LCP2, USP15, UBE2M, TMCC1, ILF2, AAGAB, PBK, IDH3B, P3H3, RBBP8, FEZ2, NOP2, ANK2, GPATCH11, RBM25,
TUBA1C, UTP3, MYO10, CALU, EHBP1, PWP2, FAM171A1, AAMP, PSEN2, BRMS1, PHF3, DPF3, PRCC, TUBA3D, HTATSF1, DIDO1, RNF169, SEPTIN1, HPS5, CASP3, ARHGAP15, SYNRG, R3HDM1, HIRIP3, GCOM1,
BASP1, PPIP5K2, MED13L, SF3B2, LIG1, NPM3, WASF2, MYBL2, ANKHD1, KIF13A, ARHGEF28, ZFYVE16, PNMA2, SVIL, RREB1, FRYL, IPO8, PABPC1L2B, RANGAP1, TBC1D2B, OSBPL3, IKZF2, MYH9, ADRB1, TUBA1B,
TVP23C, ANP32A, ELOB, NKD2, NUMA1, SNX24, ZFP36L2, BUB1, THRAP3, ATAD1, EHMT2, HAUS7, SRFBP1, NIN, SPTLC3, BMP2, OXR1, CTR9, SMARCAD1, ADNP, STK33, PIN1, NBN, PLA2G4A, TMEM45A,
AKAP6, CHRM2, CCNB2, AHNAK2, CLPX, HNRNPUL2, ZC3HAV1, FUS, ARID4A, BAZ2A, TUBA4A, BBX, SLX4, FAM13A, HRC, TUBA3C, ACSL1, PDIA3, ATF7, BRF1, CTNNA3, BRCA1, TMEM51, ECM2, FUNDC1,
EIF3B, MASTL, MFAP1, SESN2, SURF2, NCAPD2, ARHGAP22, LNPEP, PDAP1, MIA3, MSL2, DHX16, HEXIM1, RBM28, BIVM-ERCC5, EXO1, POLR2M, FAM177A1, SENP6, CLIP1, LSG1, KAT6A, SFN, OFD1, ZNF652,
GPALPP1, TP53BP1, EPB41, MIER1, SLC4A1AP, SPIRE2, CNOT12, BZW2, SMARCA4, NPY2R, MFSD11, TCAP, EIF4ENIF1, ZZZ3, CUEDC1, CAMSAP3, SGTA, PPP1R1B, RBM10, POLE3, LOC102724159, RANBP2, PABPC1L2A, AATF, SMARCA1,
AKT1S1, TMEM200A, MAST3, TOP2A, MKI67, ARAP1, OSBP2, ANXA2, PUS3, NES, IFI16, ZC3H18, RNF34, PDE4D, AHCTF1, STRN3, RERE, DDX21, TGFBR1, ALMS1, CEP162, CDKN3, SYNJ1, SLC39A3, AVEN,
RILP, RALGPS2, HDAC1, PHIP, RESF1, VRK3, UPF2, CHD8, SSR1, CRK, ITGB3BP, TTF1, CPLX1, CEBPZ, WBP11, INCENP, NOL8, ATXN10, HERPUD2, CASZ1, WASHC2C, CHD3, PIEZO1, SSX2IP, DIAPH1,
STXBP4, HNF1A, TFIP11, SFSWAP, OSBP, HOOK1, RGPD3, ARK2N, CDV3, NCAPH2, CDC42EP4, GIGYF1, CHD9, SCNM1, MAP1A, CLNS1A, DDIAS, RPL22L1, SP100, FNBP1, LTBP1, UBR5, ZFP36L1, SPECC1, TJP1,
BRD7, NEDD1, SMARCC2, UBE2R2, UBN1, CERS4, PEX19, ERICH4, IQSEC2, RACGAP1, SSH2, MTX3, POU2F1, CDC5L, FANCM, GPBP1, NEK3, PEX1, HDGFL3, PDCL, ATRX, CDYL, ACVR1B, PDCD11, AFAP1,
RBPJ, LIMCH1, SDK2, CNTROB, MYCBP2, CCDC88A, S100A11, BOP1, UIMC1, STT3B, HEXIM2, OVOL2, AFF4, UVSSA, RBBP6, PSME3, EIF2S2, PIK3C2A, ANKS3, GGPS1, CWC27, MON1A, STX16, RALBP1, NAP1L4,
SLC12A7, ASAP2, GRIP1, TUBA1A, MSL3, BRD9, RABL6, RAI1, FSD2, OTUD4, CTNNA2, SPG11, RNF113A, UBE2O, RGPD4, TICRR, MAP4, PDS5B, PLCB1, UFL1, FBLN2, GTPBP4, CASP8AP2, ARHGAP32, NAP1L1,
ZBTB1, RGPD2, HMGCS1, UBR4, RWDD4, POLR3GL, PHF6, ARMC1, PLEKHG1, EBAG9, FRA10AC1, MYBBP1A, DVL3, SSRP1, CDC34, TMX1, OSBPL8, CREB1, RNF4, CDH3, NCK1, IWS1, MSH6, CD79B, HNRNPC,
HSPA4L, PJA2, SALL2, PRP4K, FANCA, FAM169A, TATDN2, WASHC2A, MCM10, NOA1, GOLGA4, ZBTB4, USP20, SART1, MDM2, ZCCHC2, PDGFRB, ADRM1, NRCAM, SLTM, NIPBL, BSN, TRIP12, IFFO1, RIPK1,
VAMP4, HSP90AB1, TANK, STBD1, VPS13A, NPAS1, GCFC2, PHF8, GSTM4, CST3, TRIM28, RIOK2, PACS1, PRH2, CTNND1, F5, TPR, DLC1, KDM2A, PSME4, ERCC5, MAGED4, MAGED4B, KDM1A, CIC,
ATXN7, SP1, RSL24D1, ZFR, STAG1, RRP1B, C2CD2, EIF2B5, STRN4, PHRF1, PCM1, HP1BP3, CCDC97, AKAP13, LDB1, CCAR1, NCKAP1L, ORC6, MRPS27, RAD51, BPTF, XRN1, SLC9A5, ASXL2, PLEC,
GSTM2, ACSL4, SMARCA5, TMX4, DNAJC2

Kinase: PLK3 (polo like kinase 3)
